3'-phosphoadenosine 5'-phosphosulfate transmembrane transporter activity
Gallus gallus, Gene Ontology annotations

Enables the transfer of 3'-phosphoadenosine 5'-phosphosulfate, a naturally occurring mixed anhydride synthesized from adenosine 5'-phosphosulfate, from one side of a membrane to the other.

Identifier: GO:0046964
Synonyms: 3'-phosphoadenosine 5'-phosphosulphate transporter activity; adenosine 3'-phosphate 5'-phosphosulfate transmembrane transporter activity; PAPS transporter activity
Parent terms: is a adenine nucleotide transmembrane transporter activity; is a purine ribonucleotide transmembrane transporter activity; is a sulfur compound transmembrane transporter activity
Aspect: molecular function
Evidence codes: IBA biological aspect of ancestor; IEA electronic annotation

Genes annotated directly (2):
- SLC35B3 (solute carrier family 35 member B3): enables, IBA; IEA
- SLC35B2 (solute carrier family 35 member B2): enables, IBA; IEA
